# berylliosis

Organism: Homo sapiens
Source: Rat Genome Database disease ontology annotations
Evidence codes: EXP inferred from experiment; IAGP association of genotype and phenotype; IEP expression pattern

A pneumoconiosis that involves allergic response located in lungs caused by inhalation of beryllium compounds.

Genes annotated directly (13):
- HLA-DPB1 (major histocompatibility complex, class II, DP beta 1): EXP from CTD PMID:11551429
- IL6 (interleukin 6): EXP from CTD PMID:8428540
- IL2RA (interleukin 2 receptor subunit alpha): EXP from CTD PMID:8977230
- TGFB1 (transforming growth factor beta 1): EXP from CTD PMID:15750822 | severity, IAGP PMID:17785866
- ACE (angiotensin I converting enzyme): EXP from CTD PMID:10194187
- HMOX1 (heme oxygenase 1): IEP PMID:19453654
- GCLM (glutamate-cysteine ligase modifier subunit): EXP from CTD PMID:16766924
- CCR5 (C-C motif chemokine receptor 5): disease progression, IAGP PMID:20075058
- BTNL2 (butyrophilin like 2): EXP from CTD PMID:17927685 | susceptibility, IAGP PMID:17927685
- CD28 (CD28 molecule): EXP from CTD PMID:12952926
- TNF (tumor necrosis factor): EXP from CTD PMID:12449171
- HLA-DPB2 (major histocompatibility complex, class II, DP beta 2 (pseudogene)): EXP from CTD PMID:16272364
- HLA-DRB1 (major histocompatibility complex, class II, DR beta 1): EXP from CTD PMID:16272364

Identifier: DOID:10322
Synonyms: beryllioses; beryllium disease; beryllium poisoning
Parent terms: is a respiratory allergy; is a pneumoconiosis
